# NCI-H526

Organism: Homo sapiens
Source: Enrichr library DepMap CRISPR GeneDependency CellLines 2023
Set type: genes whose CRISPR knockout reduces the fitness of a cancer cell line
Resource: https://depmap.org/

Genes (231):
SV2A, UQCRQ, ECM1, KPNA2, S100A11, SLC20A1, MRPS18B, COA5, LCE3A, OR7G2, GCSH, TIPE2, MIX23, ATP5PF, CDC25B, RCOR2, NFYA, CIT, IRS2, CEP85, MYBL2, HIGD2A, SHC1, HORMAD1, CTRB2,
CA5A, TRIP6, RNF115, TAF13, SCNM1, PIGH, RASA4, CLDN6, DCST2, ZFP69, PTTG1, KRTAP5-1, SLC25A5, NXT1, MRPL24, FAM91A1, LRRC37B, KRTAP10-9, IPPK, TMOD4, SLC16A1, AQP7, HAPLN2, MYO18A, C2CD4D,
HLA-C, SLC25A38, MYCN, DPY19L2, SSBP3, PDZK1, DLST, ERAL1, MRPS27, PI4KB, FURIN, SEPHS2, GZMH, DDX1, MED10, HNRNPA1L2, RCC1L, SLC25A10, NDUFA8, AHCYL1, NDUFA6, YEATS2, NIBAN1, CRYGD, OLFML3,
CNN2, TPM3, LGALS9B, SOX9, UCN, PSTK, PLEKHM1, MEX3B, NCOA4, KRT79, SLX9, ENSA, MAF1, SMARCA4, NME2, HNRNPA0, MBTPS2, GOLGA8N, MRPL23, SDC1, MRPS31, CERS2, RGPD4, SLC2A1, KMT2D,
RCOR1, DENND10, GABPB2, LYSMD1, TCEAL9, PLG, MYB, PYM1, MRPS28, BIRC6, SLC4A5, SETDB1, ADRM1, NOS1AP, ZBTB12, NUP37, LRRC37A2, PRR30, MRPS25, COX5B, MRPL50, WDR86, CLK2, PPY, SINHCAF,
ASCL2, SAMD4B, TUFM, TCHHL1, MED15, IFITM2, PDCL3, LCE1B, IDE, LIN54, COX4I1, TOR1AIP2, PTCD1, GATAD2B, PIK3CA, CTAGE9, CITED4, BRD2, GMNN, VPS4B, WSB2, MANF, BRD7, HMGN1, ATP5PO,
KIAA2013, ABHD17A, E2F3, SPATA31A7, POLR1D, TMEM230, TSC22D2, DROSHA, CEP131, UBE2Q1, IMPDH1, TADA3, BCAN, POU2AF3, E2F1, KRTCAP2, ZNF687, IGF1R, OR10A4, SLC3A2, TWF1, CNOT2, GPR26, NECTIN4, SPAG5,
EP300, DNAJB6, MED24, TTYH2, FAF2, ZNF143, KRT18, MRPS17, ATP23, TPM2, PRRC2A, KRABD5, NDE1, HJV, ANXA9, NFRKB, MRPL15, AKR1B15, KCNJ9, ASPM, FRG2C, OR10C1, POU2F3, OR6C6, FBLIM1,
MTRF1L, COXFA4, SMS, DUXA, PRUNE1, NFE2L3, POU2AF2, RAB13, LST1, FOXM1, CAD, PIAS1, MYO1H, WDR59, MRPL58, DMRTA2, GOLGA8R, PARN, CHTF8, INTS15, ADAMTSL4, WAC, ZMIZ1, SOX4, HMX3,
ENTREP3, VTI1B, STAMBP, SEPSECS, MIOS, COX6B1
